Organism: Homo sapiens
Source: MSigDB 2026.2.Hs, GO biological process

Members (13):
- REST (RE1 silencing transcription factor)
- TARDBP (TAR DNA binding protein)
- INPP5K (inositol polyphosphate-5-phosphatase K)
- CCL5 (C-C motif chemokine ligand 5)
- JUN (Jun proto-oncogene, AP-1 transcription factor subunit)
- POU2F3 (POU class 2 homeobox 3)
- TFAP4 (transcription factor AP-4)
- ZNF639 (zinc finger protein 639)
- CCL3 (C-C motif chemokine ligand 3)
- BRD4 (bromodomain containing 4)
- HDAC1 (histone deacetylase 1)
- CCL4 (C-C motif chemokine ligand 4)
- HMGA2 (high mobility group AT-hook 2)

Gene set: GOBP_HOST_MEDIATED_SUPPRESSION_OF_VIRAL_TRANSCRIPTION
host-mediated suppression of viral transcription
Exact source: GO:0043922
